# muscle cell differentiation (GO:0042692)

Organism: Homo sapiens
Source: miEAA, GO Annotations indirect mature

microRNAs (234):
hsa-miR-101-3p, hsa-miR-670-5p, hsa-let-7c-5p, hsa-miR-377-3p, hsa-let-7i-5p, hsa-miR-4633-3p, hsa-miR-28-5p, hsa-let-7f-2-3p, hsa-miR-526b-3p, hsa-miR-125b-5p, hsa-miR-1277-5p, hsa-miR-3671, hsa-miR-5580-3p, hsa-miR-335-5p, hsa-miR-539-3p, hsa-miR-4635, hsa-miR-1250-3p, hsa-miR-3613-5p, hsa-miR-1271-3p, hsa-miR-7151-3p, hsa-miR-548x-5p, hsa-miR-137-3p, hsa-miR-98-3p, hsa-miR-3175, hsa-miR-381-3p,
hsa-miR-4716-3p, hsa-miR-873-5p, hsa-miR-7111-5p, hsa-miR-2682-5p, hsa-miR-548h-3p, hsa-miR-5094, hsa-miR-8485, hsa-miR-6870-3p, hsa-miR-144-3p, hsa-miR-98-5p, hsa-miR-452-3p, hsa-miR-30a-3p, hsa-miR-544b, hsa-let-7b-5p, hsa-miR-6811-3p, hsa-miR-193b-3p, hsa-miR-506-5p, hsa-miR-30e-3p, hsa-miR-151a-3p, hsa-miR-548d-3p, hsa-miR-6507-5p, hsa-miR-18a-5p, hsa-miR-4775, hsa-miR-4781-3p, hsa-miR-1185-1-3p,
hsa-let-7b-3p, hsa-miR-7162-3p, hsa-miR-362-3p, hsa-miR-3652, hsa-miR-622, hsa-miR-4693-3p, hsa-miR-6853-3p, hsa-miR-335-3p, hsa-miR-548aw, hsa-miR-3611, hsa-miR-876-5p, hsa-miR-10a-5p, hsa-miR-548c-3p, hsa-miR-3133, hsa-miR-7848-3p, hsa-miR-300, hsa-miR-6797-5p, hsa-miR-214-5p, hsa-miR-485-3p, hsa-miR-3148, hsa-miR-8064, hsa-miR-124-3p, hsa-miR-18b-5p, hsa-miR-5700, hsa-miR-339-5p,
hsa-let-7f-1-3p, hsa-miR-127-5p, hsa-miR-2054, hsa-miR-33b-3p, hsa-miR-548as-3p, hsa-let-7g-5p, hsa-miR-4698, hsa-miR-6765-3p, hsa-miR-4641, hsa-miR-483-3p, hsa-miR-656-3p, hsa-miR-1206, hsa-miR-940, hsa-miR-5192, hsa-miR-218-5p, hsa-miR-190a-3p, hsa-miR-6740-3p, hsa-miR-345-3p, hsa-miR-153-5p, hsa-miR-7154-5p, hsa-miR-26b-5p, hsa-miR-7843-3p, hsa-miR-6500-5p, hsa-miR-3529-3p, hsa-miR-877-3p,
hsa-miR-6870-5p, hsa-miR-16-5p, hsa-miR-148b-3p, hsa-miR-3646, hsa-miR-1249-5p, hsa-miR-33b-5p, hsa-miR-8086, hsa-miR-155-5p, hsa-miR-107, hsa-miR-5010-3p, hsa-miR-4430, hsa-miR-3613-3p, hsa-miR-374b-5p, hsa-miR-17-5p, hsa-miR-4666a-3p, hsa-miR-4458, hsa-miR-550a-3-5p, hsa-miR-2113, hsa-miR-27a-5p, hsa-miR-3167, hsa-miR-185-5p, hsa-miR-4668-5p, hsa-miR-4536-5p, hsa-miR-621, hsa-miR-32-3p,
hsa-miR-4704-3p, hsa-miR-186-5p, hsa-miR-20a-5p, hsa-miR-587, hsa-miR-3622a-3p, hsa-miR-374a-5p, hsa-miR-1185-2-3p, hsa-let-7a-5p, hsa-miR-758-3p, hsa-miR-942-5p, hsa-miR-3667-3p, hsa-let-7f-5p, hsa-miR-6499-3p, hsa-miR-4786-3p, hsa-miR-6759-3p, hsa-miR-5701, hsa-miR-19b-3p, hsa-miR-6731-5p, hsa-miR-670-3p, hsa-miR-1910-3p, hsa-miR-3139, hsa-miR-4750-3p, hsa-miR-34b-5p, hsa-miR-129-5p, hsa-miR-93-5p,
hsa-miR-20b-5p, hsa-miR-548ac, hsa-miR-4690-3p, hsa-miR-19a-3p, hsa-miR-1914-5p, hsa-miR-3924, hsa-miR-519d-3p, hsa-miR-6807-5p, hsa-miR-548n, hsa-miR-3658, hsa-miR-6794-5p, hsa-miR-515-3p, hsa-miR-4789-3p, hsa-miR-7109-3p, hsa-miR-6515-5p, hsa-miR-138-5p, hsa-miR-30d-3p, hsa-miR-106a-5p, hsa-miR-627-3p, hsa-miR-548g-5p, hsa-let-7a-3p, hsa-miR-6808-5p, hsa-miR-4438, hsa-miR-548aj-5p, hsa-miR-550a-5p,
hsa-miR-6884-3p, hsa-miR-3622b-3p, hsa-miR-1298-5p, hsa-miR-5685, hsa-miR-202-3p, hsa-miR-6893-5p, hsa-miR-4500, hsa-miR-5011-5p, hsa-miR-1468-3p, hsa-miR-466, hsa-miR-3942-3p, hsa-miR-449c-5p, hsa-miR-487a-3p, hsa-miR-6504-3p, hsa-miR-4723-5p, hsa-miR-6834-3p, hsa-miR-6734-3p, hsa-miR-449c-3p, hsa-miR-548bb-3p, hsa-let-7d-5p, hsa-miR-25-3p, hsa-miR-548f-5p, hsa-miR-1-3p, hsa-miR-196a-5p, hsa-miR-9-5p,
hsa-miR-603, hsa-miR-8085, hsa-miR-8076, hsa-miR-4538, hsa-miR-106b-5p, hsa-miR-548q, hsa-miR-1290, hsa-miR-1277-3p, hsa-miR-10b-5p, hsa-miR-548z, hsa-miR-3941, hsa-miR-4725-5p, hsa-miR-4643, hsa-miR-92a-3p, hsa-miR-4735-3p, hsa-miR-6511a-5p, hsa-miR-504-5p, hsa-miR-4732-3p, hsa-miR-3171, hsa-let-7e-5p, hsa-miR-1246, hsa-miR-4453, hsa-miR-3662, hsa-miR-4319, hsa-miR-125a-5p,
hsa-miR-519e-3p, hsa-miR-5698, hsa-miR-708-5p, hsa-miR-433-3p, hsa-miR-329-3p, hsa-miR-1179, hsa-miR-154-3p, hsa-miR-4423-3p, hsa-miR-6514-3p
